cardiac right ventricle morphogenesis
Homo sapiens, miEAA, miRPathDB GO Biological process mature

microRNAs (6):
hsa-miR-139-3p, hsa-miR-184, hsa-miR-199a-5p, hsa-miR-200a-3p, hsa-miR-200b-3p, hsa-miR-200c-3p
